Stage IV Ovarian Carcinoma
Homo sapiens, Enrichr library DisGeNET

Set type: genes associated with a disease
Resource: https://www.disgenet.org

Genes (38):
- ACTN4 (actinin alpha 4)
- AKT2 (AKT serine/threonine kinase 2)
- AURKB (aurora kinase B)
- AXL (AXL receptor tyrosine kinase)
- CSF1 (colony stimulating factor 1)
- CSF1R (colony stimulating factor 1 receptor)
- CSF2 (colony stimulating factor 2)
- CX3CR1 (C-X3-C motif chemokine receptor 1)
- CXCL12 (C-X-C motif chemokine ligand 12)
- CXCR4 (C-X-C motif chemokine receptor 4)
- CYP1B1 (cytochrome P450 family 1 subfamily B member 1)
- DCLRE1C (DNA cross-link repair 1C)
- EGFR (epidermal growth factor receptor)
- EPHB2 (EPH receptor B2)
- ESR2 (estrogen receptor 2)
- ETV4 (ETS variant transcription factor 4)
- GDNF (glial cell derived neurotrophic factor)
- GNRHR (gonadotropin releasing hormone receptor)
- IL13RA2 (interleukin 13 receptor subunit alpha 2)
- KDM1A (lysine demethylase 1A)
- MAPK1 (mitogen-activated protein kinase 1)
- MCAM (melanoma cell adhesion molecule)
- MIR21 (microRNA 21)
- MIR429 (microRNA 429)
- MIR490 (microRNA 490)
- MMP14 (matrix metallopeptidase 14)
- PDCD6 (programmed cell death 6)
- PIK3CA (phosphatidylinositol-4,5-bisphosphate 3-kinase catalytic subunit alpha)
- PIK3CB (phosphatidylinositol-4,5-bisphosphate 3-kinase catalytic subunit beta)
- PIK3CD (phosphatidylinositol-4,5-bisphosphate 3-kinase catalytic subunit delta)
- PIK3CG (phosphatidylinositol-4,5-bisphosphate 3-kinase catalytic subunit gamma)
- PLAU (plasminogen activator, urokinase)
- PMEPA1 (prostate transmembrane protein, androgen induced 1)
- RAP1B (RAP1B, member of RAS oncogene family)
- TGFA (transforming growth factor alpha)
- TKT (transketolase)
- VCAM1 (vascular cell adhesion molecule 1)
- VEGFA (vascular endothelial growth factor A)
